microRNA set: CDK11A
Species: Homo sapiens
Database: miEAA, miRTarBase mature

microRNAs (3):
hsa-miR-877-3p, hsa-miR-218-5p, hsa-miR-92a-3p
